# calcium ion transmembrane transport via high voltage-gated calcium channel (GO:0061577)

Organism: Homo sapiens
Source: miEAA, GO Annotations indirect mature

microRNAs (59):
- hsa-miR-1-3p
- hsa-miR-103a-3p
- hsa-miR-133a-3p
- hsa-miR-1343-5p
- hsa-miR-16-5p
- hsa-miR-185-3p
- hsa-miR-196b-5p
- hsa-miR-204-5p
- hsa-miR-208a-3p
- hsa-miR-208b-3p
- hsa-miR-211-5p
- hsa-miR-2110
- hsa-miR-29a-3p
- hsa-miR-3147
- hsa-miR-3150a-3p
- hsa-miR-3175
- hsa-miR-335-5p
- hsa-miR-34a-5p
- hsa-miR-3938
- hsa-miR-4270
- hsa-miR-4283
- hsa-miR-4300
- hsa-miR-4425
- hsa-miR-4441
- hsa-miR-4446-5p
- hsa-miR-4487
- hsa-miR-4489
- hsa-miR-4492
- hsa-miR-4498
- hsa-miR-4505
- hsa-miR-450a-2-3p
- hsa-miR-4642
- hsa-miR-4720-5p
- hsa-miR-4731-3p
- hsa-miR-4731-5p
- hsa-miR-4755-5p
- hsa-miR-4780
- hsa-miR-4799-3p
- hsa-miR-4801
- hsa-miR-5001-5p
- hsa-miR-5006-3p
- hsa-miR-5588-5p
- hsa-miR-5591-5p
- hsa-miR-5787
- hsa-miR-623
- hsa-miR-6726-5p
- hsa-miR-6754-5p
- hsa-miR-6763-5p
- hsa-miR-6778-5p
- hsa-miR-6780b-3p
- hsa-miR-6791-5p
- hsa-miR-6810-5p
- hsa-miR-6814-5p
- hsa-miR-6825-5p
- hsa-miR-6857-5p
- hsa-miR-7106-5p
- hsa-miR-762
- hsa-miR-920
- hsa-miR-939-5p
